PMC5364060-NIHMS808256-supplement-supp table1.xlsx-ST1a-LS Pathways Down - Genes-DNA Repair
Homo sapiens, Enrichr library Rummagene signatures

Study: PMC5364060
Set type: gene sets mined from supplementary tables of open-access papers
Resource: https://rummagene.com/

Labelled down (57):
AAAS, AGO4, APRT, ARL6IP1, BCAP31, BOLA2, BOLA2B, BRF2, CANT1, CETN2, DAD1, DCTN4, DGCR8, DGUOK, EDF1, ELOA, ERCC4, ERCC5, GMPR2, GTF2H1, GTF2H3, GUK1, MRPL40, NELFCD, NELFE,
NFX1, NME4, POLB, POLD3, POLD4, POLE4, POLR1C, POLR1H, POLR2C, POLR2F, POLR2G, POLR2I, POLR2J, POLR2J2, POLR2J3, POLR3C, RFC2, RFC5, SF3A3, SMAD5, SNAPC5, SURF1, TAF10, TAF12, TAF1C,
TAF6, TK2, TMED2, TSG101, UMPS, VPS28, VPS37B
